Organism: Homo sapiens
Source: Enrichr library Rummagene signatures
Set type: gene sets mined from supplementary tables of open-access papers
Resource: https://rummagene.com/

Labelled down (59):
- AGPAT4 (1-acylglycerol-3-phosphate O-acyltransferase 4)
- ATP5F1B (ATP synthase F1 subunit beta)
- ATP5MC3 (ATP synthase membrane subunit c locus 3)
- ATP5MG (ATP synthase membrane subunit g)
- ATP5MGL (ATP synthase membrane subunit g like)
- ATP6V0A1 (ATPase H+ transporting V0 subunit a1)
- ATP6V0D1 (ATPase H+ transporting V0 subunit d1)
- ATP6V0E2 (ATPase H+ transporting V0 subunit e2)
- ATP6V1C1 (ATPase H+ transporting V1 subunit C1)
- ATP6V1E1 (ATPase H+ transporting V1 subunit E1)
- CAMK2G (calcium/calmodulin dependent protein kinase II gamma)
- CCN1 (cellular communication network factor 1)
- CHL1 (cell adhesion molecule L1 like)
- DLD (dihydrolipoamide dehydrogenase)
- DNM1 (dynamin 1)
- GAPDH (glyceraldehyde-3-phosphate dehydrogenase)
- GLS (glutaminase)
- GNB5 (G protein subunit beta 5)
- GNG3 (G protein subunit gamma 3)
- GRM5 (glutamate metabotropic receptor 5)
- GYG1 (glycogenin 1)
- HNRNPD (heterogeneous nuclear ribonucleoprotein D)
- KIF5A (kinesin family member 5A)
- KLC2 (kinesin light chain 2)
- KRAS (KRas proto-oncogene, GTPase)
- MAPK1 (mitogen-activated protein kinase 1)
- MAPK8 (mitogen-activated protein kinase 8)
- NDUFA2 (NADH:ubiquinone oxidoreductase subunit A2)
- NDUFB2 (NADH:ubiquinone oxidoreductase subunit B2)
- NLK (nemo like kinase)
- OAZ2 (ornithine decarboxylase antizyme 2)
- PDE8B (phosphodiesterase 8B)
- PGK1 (phosphoglycerate kinase 1)
- PI4K2A (phosphatidylinositol 4-kinase type 2 alpha)
- PIN1 (peptidylprolyl cis/trans isomerase, NIMA-interacting 1)
- PIP5K1B (phosphatidylinositol-4-phosphate 5-kinase type 1 beta)
- PLD3 (phospholipase D family member 3)
- PPP2CA (protein phosphatase 2 catalytic subunit alpha)
- PPP2R5E (protein phosphatase 2 regulatory subunit B'epsilon)
- PPP3CB (protein phosphatase 3 catalytic subunit beta)
- PRKACB (protein kinase cAMP-activated catalytic subunit beta)
- PRKAR1A (protein kinase cAMP-dependent type I regulatory subunit alpha)
- PSMB4 (proteasome 20S subunit beta 4)
- PSMC1 (proteasome 26S subunit, ATPase 1)
- PSMC2 (proteasome 26S subunit, ATPase 2)
- PSMD1 (proteasome 26S subunit, non-ATPase 1)
- PSMD2 (proteasome 26S subunit ubiquitin receptor, non-ATPase 2)
- PSMD4 (proteasome 26S subunit ubiquitin receptor, non-ATPase 4)
- RAP1GAP (RAP1 GTPase activating protein)
- RGS4 (regulator of G protein signaling 4)
- SH3GL2 (SH3 domain containing GRB2 like 2, endophilin A1)
- SLC25A12 (solute carrier family 25 member 12)
- SYNJ1 (synaptojanin 1)
- TIMM17A (translocase of inner mitochondrial membrane 17A)
- TLK1 (tousled like kinase 1)
- TUBA1C (tubulin alpha 1c)
- TUBA4A (tubulin alpha 4a)
- UQCR10 (ubiquinol-cytochrome c reductase, complex III subunit X)
- YWHAH (tyrosine 3-monooxygenase/tryptophan 5-monooxygenase activation protein eta)

Gene set: PMC7674452-41598 2020 76891 MOESM1 ESM.xlsx-Enrichment Down-Reg genes-Unnamed 11
Study: PMC7674452
